Organism: Danio rerio
Source: Gene Ontology annotations
Aspect: biological process
Evidence codes: ISS sequence or structural similarity

Genes annotated directly (1):
- lhx1a (LIM homeobox 1a): involved in, ISS

GO term: cerebellar Purkinje cell-granule cell precursor cell signaling
Any process that mediates the transfer of information from Purkinje cells to granule cell precursors.
Identifier: GO:0021937
Parent terms: is a cell-cell signaling
